Organism: Homo sapiens
Source: Enrichr library Azimuth 2023
Set type: marker genes of a cell type
Resource: https://azimuth.hubmapconsortium.org/

Genes (9):
- ARID5B (AT-rich interaction domain 5B)
- CRTAM (cytotoxic and regulatory T cell molecule)
- IKZF2 (IKAROS family zinc finger 2)
- LEF1 (lymphoid enhancer binding factor 1)
- NUCB2 (nucleobindin 2)
- SOX4 (SRY-box transcription factor 4)
- TRDC (T cell receptor delta constant)
- TRGC2 (T cell receptor gamma constant 2)
- ZNF331 (zinc finger protein 331)

Gene list: PBMC-L3-gamma-delta T 3
